Disease: acute megakaryocytic leukemia
Species: Xenopus tropicalis
Database: Alliance of Genome Resources disease annotations
Description: An acute myeloid leukemia that derives from blood-forming tissue in which megakaryocytes proliferate in the bone marrow and circulate in the blood in large numbers.
Identifier: DOID:8761
Synonyms: acute megakaryoblastic leukaemia, FAB M7; acute megakaryoblastic leukemia; acute megakaryoblastic leukemia, FAB M7; acute megakaryoblastic leukemias; Acute Megakaryocytic Leukemias; acute myeloid leukemia, M7
Parent terms: is a acute myeloid leukemia
Child terms with annotated genes: myeloid leukemia associated with Down Syndrome (1)
Evidence codes: IEA electronic annotation

Associated genes (6):
- abcg2 (ATP binding cassette subfamily G member 2 (Junior blood group)): marker via orthology, IEA based on ABCG2 (Hsa)
- ezh2 (enhancer of zeste 2 polycomb repressive complex 2 subunit): implicated via orthology, IEA based on EZH2 (Hsa)
- gfi1b (growth factor independent 1B transcription repressor): marker via orthology, IEA based on GFI1B (Hsa)
- jak3 (Janus kinase 3 (a protein tyrosine kinase, leukocyte)): implicated via orthology, IEA based on JAK3 (Hsa)
- mrtfa (myocardin related transcription factor A): implicated via orthology, IEA based on MRTFA (Hsa)
- sncb (synuclein beta): marker via orthology, IEA based on SNCB (Hsa)

Further genes annotated to more specific terms (1):
- gata1 (GATA binding protein 1)
